# Aspergillosis

Organism: Homo sapiens
Source: Enrichr library Rare Diseases AutoRIF Gene Lists
Set type: genes associated with a disease
Resource: https://amp.pharm.mssm.edu/geneshot/

Genes (107):
BID, ANG, TLR9, IDE, GPI, CD63, ITCH, TNF, MAL, IL6, FANCI, CD28, MALL, RHO, IL4, MIP, IL13, PTX3, POR, BCR, CD14, GAN, CCL3, STAT3, ARAF,
CD209, SCT, AMPH, NTM, CARD9, CD4, CD83, MGA, SRI, EGFR, IL1B, NLRP3, SARS1, C3, REN, TLE5, C2, CXCL10, CYBB, CIC, CD86, CRP, MPO, CASP1, MYD88,
CCR2, POLE, TLR4, FOXP3, BOK, CALCA, UBC, F3, CASP3, RAN, CCR7, CD52, CD19, F2, CCL22, CXCL2, TLR2, CCL20, CYP2C19, KIT, ABO, CD40, CBS, LOX, MTOR,
CFTR, ATM, SACS, CD80, CCL2, MSC, TREM1, IL10, SYK, CXCL1, CYP3A5, CLEC7A, CCL4, CCL17, HP, CCR4, AGA, COIL, FEV, CCL5, BAD, CYP3A4, IL17C, CD34, AHR,
TNN, TLR6, CHIA, S100B, IL17A, TLR3, PTS
